Organism: Caenorhabditis elegans
Source: WormBase development annotations

Genes expressed at this stage: WBPaper00040986 (56):
attf-4 nfyb-1 elt-1 eor-1 tps-2 die-1 alr-1 nhr-69 lin-26 sup-37 dsl-1 egl-5 C50F7.5 sdz-28 cep-1 rad-54.L2 unc-130 cnd-1 pha-4 rbm-26 lin-39 tbx-8 ceh-41 gadr-1 C25D7.10
nhr-49 ttx-3 saeg-2 pgp-3 nhr-68 fkh-4 mnm-2 glp-1 ceh-6 ges-1 mab-5 pal-1 cdc-5L nhr-25 moe-3 dhhc-10 swsn-7 egl-27 madf-10 nhr-171 ceh-43 lsy-27 elt-6 nhr-23 ceh-16
ama-1 zip-8 myrf-2 ceh-21 R144.3 F21D5.9

Life stage: 381 min post first-cleavage Ce
The time period encompassing the 381st minute post first cleavage at 20 Centigrade with respect to Sulston's lineage tree.
Identifier: WBls:0000492
Parent terms: is a occurrent; is a C. elegans life stage occurring during bean embryo; part of bean embryo Ce
